Disease: Lobar Holoprosencephaly
Species: Homo sapiens
Database: DisGeNET, all sources
UMLS: C0431362
Class: Congenital Abnormality

Score 0.3 or more (16):
- GLI2 (GLI family zinc finger 2)
- GAS1 (growth arrest specific 1)
- NODAL (nodal growth differentiation factor)
- SHH (sonic hedgehog signaling molecule)
- SIX3 (SIX homeobox 3)
- CRIPTO (cripto, EGF-CFC family member)
- TGIF1 (TGFB induced factor homeobox 1)
- FGFR1 (fibroblast growth factor receptor 1)
- FGF8 (fibroblast growth factor 8)
- PTCH1 (patched 1)
- ZIC2 (Zic family zinc finger 2)
- FOXH1 (forkhead box H1)
- DLL1 (delta like canonical Notch ligand 1)
- CDON (cell adhesion associated, oncogene regulated)
- TWSG1 (twisted gastrulation BMP signaling modulator 1)
- DISP1 (dispatched RND transporter family member 1)

Score 0.1 to 0.3 (17):
RPGRIP1L RTTN B9D1 WDPCP TMEM216 MKS1 CEP55 CHD7 RPGRIP1 CC2D2A TMEM231 CSPP1 TCTN2 CEP290 B9D2 TMEM107 TMEM67

Score below 0.1, mostly text-mined (4):
- RAD51C (RAD51 paralog C)
- STIL (STIL centriolar assembly protein)
- KMT2D (lysine methyltransferase 2D)
- VAX1 (ventral anterior homeobox 1)
